Organism: Caenorhabditis elegans
Source: Alliance of Genome Resources disease annotations
Evidence codes: IEA electronic annotation

Associated genes (2):
- nob-1 (Homeobox protein nob-1): implicated via orthology, IEA based on HOXD10 (Hsa)
- php-3 (Homeobox protein php-3): implicated via orthology, IEA based on HOXD10 (Hsa)

Disease: congenital vertical talus
A connective tissue disease characterized by dislocation of the talonavicular joint with vertical orientation of the talus and rigid dorsal dislocation of the navicular, equinus deformity of the calcaneus, abduction deformity of the forefoot, and contracture of the soft tissues of the hind- and mid-foot that has material basis in heterozygous mutation in the HOXD10 gene on chromosome 2q31.1.
Identifier: DOID:0111568
Synonyms: Charcot-Marie-Tooth Disease, Foot Deformity of; congenital convex foot; congenital rocker-bottom foot; CVT; HOXD10-RELATED DISORDER; pes valgus, congenital convex
Parent terms: is a autosomal dominant disease; is a Charcot-Marie-Tooth disease; is a connective tissue disease; is a Congenital Foot Deformities
